Relations of Homo sapiens ACADVL in MSigDB transcription factor motif sets, through Pathway Commons

ACADVL has its expression controlled by BACH1; BACH2; CRX; JUN; PITX2; PPARA [PMID 16197558]; PTF1A.